Organism: Homo sapiens
Source: Enrichr library ENCODE and ChEA Consensus TFs from ChIP-X
Set type: target genes near binding peaks of a transcription factor in ChIP experiments

Genes (807):
AASDHPPT, ABCB10, ABCB11, ABCB5, ABCC4, ABCF3, ABHD2, ABL1, ABLIM1, ACHE, ACSF3, ACSL5, ACSS1, ACTB, ACTBL2, ACVR1, ACVR1B, ACVRL1, ADAM19, ADAMTS14, ADCK1, ADD1, ADIPOR1, AFF1, AFF3,
AFG3L2, AGAP1, AGO2, AGPAT4, AGTR1, AHI1, AK2, AK8, AKAP5, ALDH2, ALDH7A1, ALS2, AMHR2, AMPD3, ANGPT1, ANK1, ANKRD27, ANKRD33B, ANKRD55, ANKRD6, ANKRD9, ANO10, ANO6, ANP32E, AP1M1,
AP2A2, AP5S1, AQP1, AQP8, ARHGAP17, ARHGEF28, ARID1A, ARID3A, ARL15, ARNT, ARRB1, ART4, ARV1, ASAH1, ASAP1, ASB1, ASIC1, ASIC4, ASTN2, ATF1, ATG14, ATG4D, ATP1B1, ATP2A3, ATP8A1,
ATP8A2, ATXN1, BACH2, BAHCC1, BBS9, BCAR3, BCAS3, BCL11A, BCL2, BCL2L13, BCOR, BCR, BDH1, BIRC2, BLOC1S4, BLVRB, BMERB1, BMP2K, BNIP3L, BOLA3, BPESC1, BPTF, BSDC1, BSG, BTG2,
BTRC, C10orf71, C1orf116, C21orf58, C2CD2, C2CD5, C5orf24, CA1, CAMTA1, CAP1, CAPZA2, CAPZB, CASS4, CAV2, CBFA2T3, CCDC12, CCDC88B, CCND3, CCR3, CCRL2, CD180, CD58, CD82, CD83, CDC14A,
CDC42EP4, CDC5L, CDCA4, CDH1, CDH23, CDK5RAP2, CDK6, CDYL, CEBPE, CELF2, CEP250, CEP295, CFAP418, CFLAR, CHPT1, CHST11, CHST6, CISH, CIT, CLCN3, CLEC16A, CLK3, CLN8, CLUL1, CMIP,
CMPK2, COBL, COG2, COL18A1, COL23A1, COL27A1, COL4A2, COL5A1, COL9A1, COX16, COX7C, CPOX, CRADD, CREB3L3, CRIP1, CRISPLD2, CSF2, CSF3R, CTR9, CTSB, CUEDC1, CUL4A, CUX1, CYB561, CYB5B,
CYLD, CYP3A43, DAB1, DAB2, DAD1, DAGLB, DAPP1, DCAF1, DCAF7, DCAKD, DCLRE1B, DCTN6, DDIT4, DDOST, DEDD2, DEGS1, DENND1A, DEPDC1B, DISC1, DLC1, DLGAP1, DMAP1, DNAAF10, DNAI2, DNAJB6,
DNAJB8, DNAJC6, DNMT3A, DOCK9, DOK2, DPF3, DPP6, DPY19L1, DRC7, DTL, DUS3L, DYNLT5, DYRK3, E2F2, EEF1A1, EHBP1L1, EHD1, EIF4EBP1, ELAVL1, ELF1, ELF3, ELF4, ELOF1, ENDOD1, EPB41,
EPHA2, EPM2AIP1, EPOR, ERC1, ERG, ERI3, ERMAP, ERRFI1, ETFA, EVI5, EWSR1, EXOC6, EXOC6B, F11R, FAIM2, FAM110A, FAM117A, FAM171A1, FAM20B, FAM76B, FAR2, FAT3, FAXDC2, FBLN2, FBXL12,
FBXO11, FDPS, FECH, FER1L6, FGF5, FIBCD1, FLI1, FLT1, FNTB, FOS, FOSL2, FOXN3, FOXO1, FOXO3, FRMD4A, FTH1, FURIN, FYN, GAB1, GADD45A, GALNT10, GALNT2, GALNT6, GALNT7, GAN,
GAPVD1, GAS2L1, GATA1, GATA2, GATA5, GATA6, GBP6, GCHFR, GDF15, GFI1B, GFOD1, GLB1, GLUL, GMPR, GNA12, GNAQ, GOLGA4, GOLIM4, GP1BA, GPR132, GPR137, GPR146, GPR37L1, GPX1, GRK5,
GSE1, GYPC, H2AC15, H4C4, H4C8, HDAC11, HEMGN, HEMK1, HERC1, HES1, HEXIM2, HHEX, HINT1, HK1, HLTF, HMBS, HMGN2, HPCAL1, HPD, HPSE2, HRH2, HS3ST3A1, HSPG2, HYCC1, IBA57,
ICA1, ICAM2, ICAM4, ICAM5, ID2, IDH2, IER5, IFITM3, IFNGR2, IGF1R, IGF2R, IKZF1, IL13, IL1R1, IL6R, IL9R, ILF3, INKA1, INMT, INO80C, INPP5A, INPP5D, INSIG1, IQGAP2, IRAG1,
ITGB5, ITPR1, ITSN2, IVNS1ABP, JARID2, JUNB, KAT2B, KAT6A, KBTBD3, KCND1, KCNE3, KCNH2, KCNK1, KCNN3, KCNN4, KCNQ2, KCNQ4, KEL, KIAA0232, KIF13A, KIF26A, KIF3B, KIT, KLC2, KLF1,
KLF9, KMT5C, KRT19, KRT2, KSR1, LAPTM5, LBH, LBR, LCOR, LDB1, LDLRAD3, LDLRAD4, LEO1, LGALS3BP, LIMD2, LIMK2, LIPA, LIPC, LMO2, LPCAT3, LRP4, LRRC27, LRRC43, LRRC8B, LTBP1,
LY86, LYL1, MACF1, MACROD1, MAD2L1BP, MAFK, MAML3, MAN1A1, MAN2A2, MANBAL, MAP1LC3B2, MAP3K3, MAP3K5, MAPK13, MAPKAPK2, MARK3, MAVS, MBNL1, MBOAT1, MBP, MDGA1, MED13L, MED29, MEF2D, MEIS1,
MEX3B, MFSD12, MICAL2, MICAL3, MIMS2, MINPP1, MITF, MOB1B, MORN1, MPHOSPH9, MPPE1, MRM1, MRTFA, MTHFR, MTMR3, MTSS1, MYD88, MYH9, MYO18A, MYO1C, MYO1D, MYO3B, MYORG, NABP1, NAV2,
NBAS, NCOA4, NDEL1, NDST1, NEK6, NEK8, NFATC1, NFATC2, NFE2, NFIX, NHSL3, NOCT, NOP9, NOS1AP, NOS3, NOTCH1, NOTCH2, NOX5, NPRL3, NRF1, NSD2, NSMCE1, NSMCE2, NT5C3A, NUDT3,
NUP153, ODF1, ODF2L, OPA1, OR52A1, OSBPL6, OSCP1, P4HA2, PABIR3, PACSIN2, PARD3, PARD6B, PARP11, PARVB, PCDH7, PDCD1, PDE10A, PDE4D, PDE4DIP, PDIK1L, PDZK1IP1, PEG10, PGC, PHACTR4, PHF21A,
PIGG, PIK3R1, PIK3R6, PIM1, PIP5K1B, PITPNC1, PITPNM2, PLCB2, PLCG2, PLEK, PLEKHA6, PLEKHG3, PLEKHO1, PLET1, PLGRKT, PLLP, PLXNA2, PLXNA4, PLXNC1, PNMT, PNPLA6, POC5, PP2D1, PPAN, PPARGC1B,
PPM1L, PPOX, PPP1R14C, PPP1R15A, PPP1R9B, PRAM1, PRDM7, PRKAB1, PRKAG2, PRKAR2B, PRKCA, PRKCB, PRKCQ, PRMT3, PRUNE1, PRUNE2, PRXL2A, PTK2B, PTPRE, PTPRF, PTPRJ, PTPRN2, PYCR2, PYY, R3HDM4,
RAB36, RAB3D, RAB3IL1, RAB4A, RAB6B, RAC2, RALGAPA2, RALGPS1, RAMP1, RANBP10, RAP1A, RAP1GAP, RAP1GAP2, RAPGEF5, RASSF10, RBM19, RBM38, RCL1, RELN, RERE, RESF1, RFX2, RGS18, RGS6, RHAG,
RHBDD1, RHOBTB3, RHOF, RHOH, RIN3, RMDN3, RNF130, RNF170, RNF187, RNF220, ROPN1L, ROR2, RPAP1, RPH3AL, RPP25, RPS6KA1, RPS6KA2, RPTOR, RRBP1, RREB1, RSAD2, RSBN1L, RTL8C, RTN4, RUNX1,
RUNX3, RXRA, RYR1, S1PR1, SAMD4A, SAMM50, SAMSN1, SASH3, SCARB1, SCGB1A1, SCN10A, SDK2, SEC14L1, SEC14L2, SEC22C, SELENOP, SEMA4B, SENP7, SESN3, SFI1, SFRP5, SFXN5, SGMS1, SH2B3, SH2D4B,
SH3GL1, SH3PXD2A, SH3TC2, SHLD1, SIGLEC12, SIGLEC6, SIRAL2, SKAP1, SLC11A2, SLC12A7, SLC14A1, SLC14A2, SLC16A10, SLC18A2, SLC20A1, SLC22A23, SLC22A4, SLC24A1, SLC25A37, SLC25A38, SLC29A1, SLC2A1, SLC2A3, SLC2A9, SLC30A10,
SLC32A1, SLC35F6, SLC38A10, SLC39A13, SLC40A1, SLC43A3, SLC44A2, SLC48A1, SLC4A1, SLC52A3, SLC60A2, SLC6A19, SLC6A9, SLC7A1, SLC7A5, SLCO2B1, SLFN14, SMAD3, SMCO1, SMIM12, SND1, SNN, SORBS1, SORD, SP4,
SPATA16, SPDEF, SPECC1, SPECC1L, SPI1, SPINK4, SPRY1, SPTAN1, SPTB, ST3GAL1, ST3GAL2, ST3GAL4, ST3GAL5, ST6GAL1, ST6GALNAC3, ST8SIA1, STAT3, STIM1, STIM2, STK11, STK24, STXBP5, SYF2, SYPL1, SYT2,
TAB1, TANC1, TARS2, TAS2R41, TBC1D22B, TBC1D24, TBXAS1, TEC, TENM4, TENT5C, TEX2, TFDP2, TFR2, TFRC, TG, TGM1, TGM2, THOC2, THRA, TIAM1, TLK1, TMBIM1, TMCC2, TMEM107, TMEM120B,
TMEM123, TMEM131, TMEM9, TNFAIP8, TNIK, TNIP1, TNK2, TNPO1, TNRC6B, TPM1, TRAF4, TRAPPC9, TRERF1, TRIM58, TRIM63, TRPM1, TSHZ2, TSPAN32, TSPAN33, TSPAN5, TTC39A, TTC39B, TTLL12, TUBB1, TULP2,
TXNDC2, TXNRD2, UBAC1, UBAC2, UBASH3B, UBE2F, UBE2O, UBE2V1, UBR5, UCK2, UCP3, UNC13D, UNC5A, USP4, UTRN, VAV2, VAV3, VILL, VPS13D, VSTM2L, VWCE, WBP2, WDR13, WDR37, WDR59,
WEE1, WIPF2, WWC2, XPO7, XYLT1, YPEL4, YWHAZ, ZBTB16, ZBTB38, ZC3HAV1, ZCCHC7, ZDHHC19, ZDHHC7, ZFAND6, ZFAT, ZFP36, ZFP36L2, ZFPM1, ZFPM2, ZFYVE28, ZMAT4, ZMAT5, ZMIZ1, ZMYND8, ZNF148,
ZNF414, ZNF445, ZNF608, ZNF77, ZNF846, ZNFX1, ZSCAN31

Gene list: GATA1_CHEA
